Organism: Homo sapiens
Source: Enrichr library DisGeNET
Set type: genes associated with a disease
Resource: https://www.disgenet.org

Genes (215):
ABCB1, ACKR3, ACSL1, ACTB, ACTG1, ACTN4, ACTRT1, ADAM9, ADCY5, AKT1, ALCAM, ALK, ANGPTL4, ANXA1, ANXA4, AQP1, AR, ARID1A, ARL2BP, ATP5IF1, ATP7B, BASP1, BCL2, BCL2L1, BLCAP,
BRAF, BRCA1, BSND, CAPZB, CASK, CBX7, CCND1, CCNH, CD274, CD44, CDC42, CDH1, CDK4, CDS1, CDX2, CKAP4, CNN3, COL5A1, CORO1A, CSF2, CSF3, CSN2, CSN3, CTSK, DBI,
DES, DNMT1, DNMT3B, DUSP6, EEF1A1, EFEMP1, EGFR, EIF5A, ENO1, EPCAM, EPHX1, ERBB2, ERBB3, ESR1, ESR2, EWSR1, EZR, FABP4, FGFR3, FHIT, FLI1, FN1, FOXA1, FOXA2, FURIN,
G0S2, GATA3, GATM, GDA, GGT1, GLYCAM1, GNAI2, GPX2, GREM1, GSS, GSTP1, GSTT1, H3-3B, HBA1, HIF1A, HNRNPA1, HOTAIR, HPGD, HRAS, HSP90AA1, ID3, ID4, IDH2, IL22, IL6ST,
INSIG1, KITLG, KRAS, KRT5, KRT71, KYAT1, LGALS7, LIN7A, LOC110806263, LPL, LSR, LY96, MALAT1, MDH2, MDK, MERTK, MET, MGP, MIF, MIR139, MIR498, MIR505, MPZL1, MRC2, MT-CO1,
MT-CO2, MTCO2P12, MUC1, MYC, NDN, NSMF, OXT, PADI4, PART1, PDGFA, PDS5B, PEBP1, PGAM1, PGR, PHB1, PIK3CA, PIK3R1, PKM, PLAUR, PLK2, PPARA, PRDX2, PRLR, PSMA4, PSME1,
PTBP1, PTEN, PTGS1, PTGS2, PTN, RAN, RASA1, RASGRF2, RB1, RBP1, RBP4, RCN1, RHOA, RPE65, RPL3, RPL6, RPS14, RUNX3, S100A6, S1PR1, SALL4, SCARB1, SCD, SELENOP, SGK1,
SLC12A2, SLC25A10, SLC2A1, SMARCB1, SNCG, SNRPD3, SOD2, SOX9, SPINT2, SRSF2, STAT3, STAT5A, STMN1, TERT, TF, TGFB1, TGFBR2, THRSP, TKT, TLE4, TLR4, TMEM37, TP53, TP53I3, TP63,
TPM3, TRPS1, TSC22D1, TSHR, TUBB2B, TYMP, UBE2I, UCA1, UCP2, URI1, UVRAG, VAMP8, VHL, XDH, YWHAZ

Gene set: Carcinoma
